Organism: Caenorhabditis elegans
Source: WormEnrichr library GO Biological Process AutoRIF
Set type: genes linked to the term through PubMed papers that mention both

Genes (15):
xpf-1 gen-1 slx-1 spo-11 syp-2 cku-80 rad-51 him-6 brc-1 mus-81 rtel-1 him-14 pha-1 helq-1 rfs-1

Gene list: double-strand break repair via homologous recombination (GO:0000724)
